GO term: siroheme biosynthetic process
Species: Candida tropicalis MYA-3404
Database: Gene Ontology annotations
Description: The chemical reactions and pathways resulting in the formation of siroheme, a tetrahydroporphyrin with adjacent, reduced pyrrole rings.
Identifier: GO:0019354
Synonyms: sirohaem biosynthesis; sirohaem biosynthetic process; siroheme anabolism; siroheme biosynthesis; siroheme formation; siroheme synthesis
Parent terms: is a heme biosynthetic process
Aspect: biological process
Evidence codes: IEA electronic annotation

Genes annotated directly (2):
- MET1 (uroporphyrinogen-III C-methyltransferase): acts upstream of or within, IEA
- MET8 (bifunctional precorrin-2 dehydrogenase/sirohydrochlorin ferrochelatase): acts upstream of or within, IEA
